# familial lipoprotein lipase deficiency

Organism: Rattus norvegicus
Source: Alliance of Genome Resources disease annotations
Evidence codes: IEA electronic annotation

A familial hyperlipemia characterized by a deficiency of the enzyme lipoprotein lipase and the subsequent build up of chylomicrons and increased plasma concentration of triglycerides.

Associated genes (1):
- Lpl (lipoprotein lipase): implicated via orthology, IEA based on LPL (Hsa), Lpl (Mmu)

Further genes annotated to more specific terms (1):
- Gpihbp1 (glycosylphosphatidylinositol anchored high density lipoprotein binding protein 1)

Identifier: DOID:14118
Synonyms: Burger Grutz Syndrome; Burger-Grutz syndromes; C-II Anapolipoproteinemia; C-II anapolipoproteinemias; Essential Familial Hyperlipemia; essential familial hyperlipemias
Parent terms: is a autosomal recessive disease; is a familial chylomicronemia syndrome; is a Hyperlipoproteinemias
Child terms with annotated genes: familial GPIHBP1 deficiency (1)
